# endometrium glandular epithelium

Organism: Mus musculus
Source: Alliance of Genome Resources curated wild-type expression
Aspect: anatomical structure

Genes expressed here (45):
- Adh1 (alcohol dehydrogenase 1 (class I)): (TS28, RNA in situ) PMID:8892527
- Slc40a1 (solute carrier family 40 (iron-regulated transporter), member 1): (TS28, knock-in reporter)
- Cdh1 (cadherin 1): (TS28, immunohistochemistry) PMID:23728800
- Tmprss6 (transmembrane serine protease 6): (TS28, RNA in situ) PMID:12744720
- Epha4 (Eph receptor A4): (TS28, immunohistochemistry) PMID:17039519
- Bysl (bystin-like): (TS28, immunohistochemistry) PMID:17055491
- Limk2 (LIM domain kinase 2): (TS28, immunohistochemistry) PMID:16399995
- Yy1 (YY1 transcription factor): (TS28, immunohistochemistry) PMID:23728800
- Hpn (hepsin): (TS28, RNA in situ) PMID:12744720
- Hoxa10 (homeobox A10): (TS28, RNA in situ) PMID:7700356
- Tgfbr1 (transforming growth factor, beta receptor I): (TS28, immunohistochemistry) PMID:11675471
- Plcb1 (phospholipase C, beta 1): (TS28, immunohistochemistry) PMID:23295235
- Inhba (inhibin beta-A): (TS28, immunohistochemistry) PMID:17071781
- Cd248 (CD248 antigen, endosialin): (TS28, knock-in reporter) PMID:21402174
- Crebzf (CREB/ATF bZIP transcription factor): (TS28, immunohistochemistry) PMID:24325733
- Stc1 (stanniocalcin 1): (TS28, immunohistochemistry) PMID:11306181
- Tgfbr2 (transforming growth factor, beta receptor II): (TS28, immunohistochemistry) PMID:11675471
- Crebrf (CREB3 regulatory factor): (TS28, immunohistochemistry) PMID:23400243
- Tbx3 (T-box 3): (TS28, RNA in situ) PMID:22223620
- Sox17 (SRY (sex determining region Y)-box 17): (TS28, immunohistochemistry) PMID:23728800
- Inhbb (inhibin beta-B): (TS28, immunohistochemistry) PMID:17071781
- Epha2 (Eph receptor A2): (TS28, immunohistochemistry) PMID:17039519
- Gaa (glucosidase, alpha, acid): (TS28, RNA in situ) PMID:10233847
- Dkk1 (dickkopf WNT signaling pathway inhibitor 1): (TS28, immunohistochemistry) PMID:18068158
- Epha1 (Eph receptor A1): (TS28, immunohistochemistry) PMID:17039519
- Pgr (progesterone receptor): (TS28, immunohistochemistry) PMID:23307470
- Esr1 (estrogen receptor 1 (alpha)): (TS28, immunohistochemistry) PMID:23307470
- Emp2 (epithelial membrane protein 2): (TS28, immunohistochemistry) PMID:16487956
- Kremen1 (kringle containing transmembrane protein 1): (TS28, immunohistochemistry) PMID:18068158
- Pik3ip1 (phosphoinositide-3-kinase interacting protein 1): (TS28, immunohistochemistry) PMID:29289536
- Gabrp (gamma-aminobutyric acid type A receptor subunit pi): (TS28, knock-in reporter)
- Pde11a (phosphodiesterase 11A): (TS28, immunohistochemistry) PMID:33127481
- Adipor2 (adiponectin receptor 2): (TS28, knock-in reporter)
- Mapkapk2 (MAP kinase-activated protein kinase 2): (TS28, knock-in reporter)
- Tjp1 (tight junction protein 1): (TS28, immunohistochemistry) PMID:23728800
- Nrg4 (neuregulin 4): (TS28, RNA in situ) PMID:15306553
- Hectd1 (HECT domain E3 ubiquitin protein ligase 1): (TS28, knock-in reporter) PMID:31301385
- Hoxc9 (homeobox C9): (TS28, RNA in situ) PMID:10903530
- Ghrl (ghrelin): (TS28, immunohistochemistry) PMID:12746326
- Fzd10 (frizzled class receptor 10): (TS28, knock-in reporter)
- Ptges (prostaglandin E synthase): (TS28, RNA in situ) PMID:12080039
- Cxcl14 (C-X-C motif chemokine ligand 14): (TS28, RNA in situ) PMID:19626669
- Fasl (Fas ligand): (TS28, immunohistochemistry) PMID:9126971
- Mtmr2 (myotubularin related protein 2): (TS28, knock-in reporter)
- Psap (prosaposin): (TS28, RNA in situ) PMID:7992842

Identifier: EMAPA:35308
Parent terms: part of endometrium epithelium
